# Venous malformation

Organism: Homo sapiens
Source: Human Phenotype Ontology gene annotations

A vascular malformation resulting from a developmental error of venous tissue composed of dysmorphic channels lined by flattened endothelium and exhibiting slow turnover. A venous malformation may present as a blue patch on the skin ranging to a soft blue mass. Venous malformations are easily compressible and usually swell in thewhen venous pressure increases (e.g., when held in a dependent position or when a child cries). They may be relatively localized or quite extensive within an anatomic region.

Genes with this phenotype in their diseases (10):
- AKT1 (AKT serine/threonine kinase 1): Proteus syndrome (OMIM:176920); Proteus syndrome (ORPHA:744, frequent)
- ALX4 (ALX homeobox 4): Enlarged parietal foramina (ORPHA:60015, occasional)
- CCM2 (CCM2 scaffold protein): Familial cerebral cavernous malformation (ORPHA:221061, occasional)
- GLMN (glomulin): Glomuvenous malformation (ORPHA:83454, very frequent)
- KRIT1 (KRIT1 ankyrin repeat containing): Familial cerebral cavernous malformation (ORPHA:221061, occasional)
- MSX2 (msh homeobox 2): Enlarged parietal foramina (ORPHA:60015, occasional)
- PDCD10 (programmed cell death 10): Familial cerebral cavernous malformation (ORPHA:221061, occasional)
- PIK3CA (phosphatidylinositol-4,5-bisphosphate 3-kinase catalytic subunit alpha): CLOVES syndrome (OMIM:612918, 6/6); Familial cerebral cavernous malformation (ORPHA:221061, occasional); CLAPO Syndrome (OMIM:613089); 2 more
- RASA1 (RAS p21 protein activator 1): Parkes Weber syndrome (ORPHA:90307, frequent)
- TEK (TEK receptor tyrosine kinase): multiple cutaneous and mucosal venous malformations (OMIM:600195)

Identifier: HP:0012721
Synonyms: Venous malformations
Parent terms: is a Abnormal venous morphology
